Organism: Mus musculus
Source: Alliance of Genome Resources disease annotations
Evidence codes: IEA electronic annotation

Associated genes (2):
- Espn (espin): implicated via orthology, IEA based on ESPN (Hsa)
- Espnl (espin-like): implicated via orthology, IEA based on f (Dme)

Disease: autosomal recessive nonsyndromic deafness 36
An autosomal recessive nonsyndromic deafness that is characterized by prelingual onset and has material basis in mutation in the ESPN gene on chromosome 1p36.
Identifier: DOID:0110494
Synonyms: autosomal recessive deafness 36; autosomal recessive deafness 36, with or without vestibular involvement; autosomal recessive deafness 36, without vestibular involvement; AUTOSOMAL RECESSIVE NONSYNDROMIC HEARING LOSS 36; DFNB36
Parent terms: is a autosomal recessive nonsyndromic deafness
